Organism: Homo sapiens
Source: Probes & Drugs

Targets (11):
- DDR1 (discoidin domain receptor tyrosine kinase 1): biochemical pActivity 5.98
- FGFR1 (fibroblast growth factor receptor 1): biochemical pActivity 5.41
- FGFR2 (fibroblast growth factor receptor 2): inhibitor; drug target
- FGFR3 (fibroblast growth factor receptor 3): inhibitor; drug target
- FGFR4 (fibroblast growth factor receptor 4): inhibitor; drug target
- MAP4K4 (mitogen-activated protein kinase kinase kinase kinase 4): biochemical pActivity 4.34
- NUAK2 (NUAK family kinase 2): biochemical pActivity 8.52
- PDGFRB (platelet derived growth factor receptor beta): biochemical pActivity 5.72
- RET (ret proto-oncogene): biochemical pActivity 5.13
- SLK (STE20 like kinase): biochemical pActivity 5.02
- STK10 (serine/threonine kinase 10): biochemical pActivity 5.07

Compound: BRIVANIB ALANINATE
